Organism: Rattus norvegicus
Source: Gene Ontology annotations
Aspect: biological process
Evidence codes: ISO sequence orthology

Genes annotated directly (1):
- Slc4a1 (solute carrier family 4 member 1 (Diego blood group)): acts upstream of or within, ISO

GO term: pH elevation
Any process that increases the internal pH of an organism, part of an organism or a cell, corresponding to a decrease in hydrogen ion concentration.
Identifier: GO:0045852
Parent terms: is a regulation of pH
